# nephrocalcinosis

Organism: Homo sapiens
Source: Alliance of Genome Resources disease annotations
Evidence codes: IEA electronic annotation

A condition characterized by calcification of the renal tissue itself. It is usually seen in distal RENAL TUBULAR ACIDOSIS with calcium deposition in the DISTAL KIDNEY TUBULES and the surrounding interstitium. Nephrocalcinosis causes RENAL INSUFFICIENCY.

Associated genes (3):
- PTH (parathyroid hormone): implicated via orthology, IEA based on Pth (Rno)
- BRD4 (bromodomain containing 4): implicated via orthology, IEA based on Brd4 (Mmu)
- POLG2 (DNA polymerase gamma 2, accessory subunit): implicated via orthology, IEA based on Polg2 (Mmu)

Further genes annotated to more specific terms (6):
AMMECR1 CLCN3 CLCN4 CLCN5 FAM20A PIK3R1

Identifier: DOID:12679
Synonyms: kidney disorder involving deposition of calcium and oxalate or phosphate in the renal tubules; nephrocalcinoses
Parent terms: is a calcinosis; is a kidney disease
Child terms with annotated genes: amelogenesis imperfecta type 1G (1); SHORT syndrome (1); low molecular weight proteinuria with hypercalciuric nephrocalcinosis (3); midface hypoplasia, hearing impairment, elliptocytosis, and nephrocalcinosis (1)
